Transcription factor: TIGD5 (tigger transposable element derived 5)
Species: Homo sapiens
Database: ChEA3 tissue library, innate immunity
Content: genes co-expressed with the factor in samples of this tissue

Co-expressed genes (300):
LRFN4, CIAO3, JMJD4, RRP1, MBD3, CTU1, SPATA2L, SLC66A2, POLR3H, MCRIP2, SNX8, FHIP2B, PWWP2B, EGLN2, SLC66A1, E4F1, ATAD3B, CPTP, NELFB, KLF16, WDR46, PPAN, ZNF579, ZNF653, DDX54,
ZNF408, ZNF787, LENG1, ARL6IP4, EDC4, EIF2B4, SLC52A2, PGP, ADAT3, CCNQ, BORCS6, DPP7, PMPCA, PELI3, UBE2J2, CENPB, SHARPIN, CST3, CFAP410, POLRMT, EIF3G, KCNJ11, STK32C, BRICD5, HACL2,
DUS1L, TMEM203, MRPS25, INF2, FBXL6, MRPL41, TPRN, BTBD6, SHROOM1, COMTD1, OAZ3, EML3, ACTR1A, FBXL15, DTX1, PUSL1, C6orf47, MRPS2, ACBD4, TMEM259, LRRC14, NAGPA, FASTK, SGTA, HSF1,
PDXK, URGCP, C8orf82, VPS18, GFER, PUS1, SSNA1, ENTREP1, HPS6, TMEM250, TMUB1, DNLZ, PUF60, FHOD1, CD2BP2, NADSYN1, CLDND2, SLX9, RALY, COPRS, CDC34, ZBTB45, AP4M1, ZNF668, C1orf35,
AL513523.1, AL513523.2, RRP7A, STUB1, ESRRA, CCDC78, UBL4A, CDAN1, PPP4C, FBXW5, ENDOG, FAM3A, CCDC137, LAGE3, DOHH, GATD1, GADD45GIP1, RP9, FASTKD4, RP11-61D1.3, RRS1, TPRA1, CHMP6, SLC10A3, MRPL38,
RASL10A, EDF1, NSUN5P2, VPS28, KEAP1, PES1, C8orf58, EXOSC4, RPUSD1, TIMM9, ADRM1, NME3, MPDU1, DDX31, ZNF598, COMMD5, RILP, RABEP2, HDAC11, HSPE1P27, ACSF2, ALYREF, ZNF282, RPP25L, BRF2,
RP11-822E23.6, EFHD2, TFEB, NR2C2AP, CD151, CTU2, SCYL1, BYSL, GAR1, LYPLA2, AURKAIP1, DVL1, SNAPC2, MTFP1, ESS2, TEPSIN, RHOT2, TMEM265, ZFPM1, ZGLP1, PRADC1, FUOM, BAX, MOB2, MAP1S,
FAM86C1P, RPS3AP44, TRMU, ASPSCR1, FDPSP8, MRPL4, FO538757.1, CLTB, DCAF4, HOMER3, SPNS1, TLL2, PHETA1, AC004381.8, BOP1, EMG1, TNFRSF14, KIAA2013, NDUFA11, PXMP2, DUSP23, DDX56, ZNF524, MZT2B, B3GAT3,
CISD3, SCX, NRIP2, TBC1D25, CDC37, ARPC5L, CYBA, POLR2E, TPGS1, INO80B-WBP1, AP5Z1, MRPL54, HRAS, TIMM13, FAM50A, NUDT14, BCL7C, ARFGAP1, DOK1, S100A6, RAB32, NTMT1, SERF2, PLEKHJ1, METRNL,
TRMT1, RFNG, RHBDD3, EMP3, PDLIM4, MRPL12, HTRA2, CFAP100, PTRH1, PTGES2, TUBB6, MANBAL, ITPK1, C11orf68, HGS, ACSM1, SERTAD3, GNB2, PANO1, AMDHD2, B4GALT7, GPAA1, CAPN10, ARF5, SUGP1,
ABCF3, RP11-241F15.1, SIRT6, LMF2, SREBF1, RNPEPL1, TSSC4, PTRH2, HDAC10, ZGPAT, MMP24OS, GS1-393G12.13, RIOX1, ORAI1, SLC2A8, ZDHHC23, NENF, RP11-395P16.1, AC233755.2, SERTAD1, FERMT3, UBA52, FNDC10, GLYATL1P2, EVA1B,
CRYBA1, PQBP1, URM1, PABPC1P8, B3GALT6, IRF5, AC002310.10, RP11-408P14.1, RP11-10F11.3, BRMS1, OR4C9P, PABPC1P9, ATG9A, AC093166.2, ZBTB24, CTC-352P4.1, UBTFL5, IGHV3-20, CTD-2350C19.5, PABPC1P13, RP11-1217F2.22, PABPC1P6, CTD-2510F5.6, OR1E1, PCNAP3
